C1QTNF6 (Homo sapiens): relations recorded in curated interaction databases

C1QTNF6 interacts with ALB (IntAct) [PMID 32041782]; ANAPC15 (IntAct/BioGRID) [PMID 26496610]; ANK2 (IntAct) [PMID 26496610]; C1QTNF1 (IntAct/BioGRID) [PMID 32296183, 33961781]; C1QTNF2 (BioGRID) [PMID 33961781]; COLEC11 (IntAct) [PMID 32041782]; PLOD3 (BioGRID) [PMID 33961781]; PML (IntAct/BioGRID) [PMID 26496610]; SGTA (IntAct/BioGRID) [PMID 21516116, 25416956, 32296183]; SGTB (IntAct/BioGRID) [PMID 32296183]; TGOLN2 (BioGRID) [PMID 35696571]; VPS16 (IntAct/BioGRID) [PMID 26496610].